# rRNA (uridine-N3-)-methyltransferase activity

Organism: Sus scrofa
Source: Gene Ontology annotations
Aspect: molecular function
Evidence codes: IBA biological aspect of ancestor; IEA electronic annotation

Catalysis of the reaction: S-adenosyl-L-methionine + rRNA = S-adenosyl-L-homocysteine + rRNA containing N3-methyluridine.

Genes annotated directly (1):
- FDXACB1 (ferredoxin-fold anticodon binding domain containing 1): enables, IEA; IBA

Identifier: GO:0070042
Parent terms: is a N-methyltransferase activity; is a rRNA (uridine) methyltransferase activity
